Organism: Sus scrofa
Source: Gene Ontology annotations
Aspect: molecular function
Evidence codes: IBA biological aspect of ancestor; IEA electronic annotation

Genes annotated directly (2):
- LYNX1 (Ly6/neurotoxin 1): enables, IBA; IEA
- LYPD6 (LY6/PLAUR domain containing 6): enables, IBA; IEA

Genes annotated directly: enables, IBA (4):
A0A5G2R6Q7 LY6H LYPD1 LYPD2

GO term: acetylcholine receptor inhibitor activity
Binds to and stops, prevents or reduces the activity of an acetylcholine receptor.
Identifier: GO:0030550
Parent terms: is a signaling receptor inhibitor activity; is a acetylcholine receptor regulator activity
